# growth in exponential phase: decreased rate (hydrogen peroxide)

Organism: Saccharomyces cerevisiae S288C
Source: Saccharomyces Genome Database phenotype annotations

Genes whose perturbation gives this phenotype (1):
- HEF3 (translation elongation factor EF-3): null, classical genetics, temperature (28°C), significant reduction in growth rate of logarithmic phase cells treated with H2O2; complete impairme PMID:33260587

Parent terms: is a growth in exponential phase: decreased rate
